Compound: PD225897
Species: Homo sapiens
Database: Probes & Drugs

Targets (9):
- CYP2C19 (cytochrome P450 family 2 subfamily C member 19): biochemical pActivity 5.3
- KDM4E (lysine demethylase 4E): biochemical pActivity 4.4
- SMN1 (survival of motor neuron 1, telomeric): biochemical pActivity 4.95
- CYP3A4 (cytochrome P450 family 3 subfamily A member 4): biochemical pActivity 4.85
- MAPT (microtubule associated protein tau): biochemical pActivity 5.0
- CYP1A2 (cytochrome P450 family 1 subfamily A member 2): biochemical pActivity 5.9
- NPC1 (NPC intracellular cholesterol transporter 1): biochemical pActivity 5.7
- RAB9A (RAB9A, member RAS oncogene family): biochemical pActivity 5.7
- CYP2C9 (cytochrome P450 family 2 subfamily C member 9): biochemical pActivity 4.95
